# heart disease (part 2 of 2)

Organism: Danio rerio
Source: Alliance of Genome Resources disease annotations
Further genes annotated only to more specific terms: 1380
Evidence codes: IEA electronic annotation; TAS traceable author statement

A cardiovascular system disease that involves the heart.

Associated genes, continued:
- kdr: marker via orthology, IEA based on KDR (Hsa)
- klf15: marker via orthology, IEA based on Klf15 (Rno)
- lepr: implicated via orthology, IEA based on Lepr (Rno); IEA based on LEPR (Hsa)
- lgals2a: implicated via orthology, IEA based on LGALS2 (Hsa)
- lgals2b (galectin 2b): implicated via orthology, IEA based on LGALS2 (Hsa)
- lifra: marker via orthology, IEA based on Lifr (Rno)
- lipca: implicated via orthology, IEA based on LIPC (Hsa)
- lipea: implicated via orthology, IEA based on Lipe (Rno)
- lipeb: implicated via orthology, IEA based on Lipe (Rno)
- loxl1: marker via orthology, IEA based on Loxl1 (Rno)
- lpla: marker via orthology, IEA based on Lpl (Rno)
- lrp1aa: implicated via orthology, IEA based on LRP1 (Hsa)
- lrp1ab: implicated via orthology, IEA based on LRP1 (Hsa)
- lyn: marker via orthology, IEA based on Lyn (Rno)
- map1lc3a (microtubule-associated protein 1 light chain 3 alpha): marker via orthology, IEA based on Map1lc3a (Rno)
- map1lc3b: implicated via orthology, IEA based on Map1lc3b (Rno)
- map2k7 (mitogen-activated protein kinase kinase 7): implicated via orthology, IEA based on hep (Dme)
- map3k7: marker via orthology, IEA based on Map3k7 (Rno)
- mapk1: implicated via orthology, IEA based on Mapk1 (Rno)
- mapk8a (mitogen-activated protein kinase 8a): marker via orthology, IEA based on Mapk8 (Rno)
- mapk8b: marker via orthology, IEA based on Mapk8 (Rno)
- mb: implicated via orthology, IEA based on Mb (Rno); IEA based on MB (Hsa)
- mc4r: implicated via orthology, IEA based on Mc4r (Rno)
- me1: marker via orthology, IEA based on Me1 (Rno)
- me2: marker via orthology, IEA based on Me2 (Rno)
- med13b: marker via orthology, IEA based on Med13 (Rno)
- meis1a: marker via orthology, IEA based on MEIS1 (Hsa)
- meis1b: marker via orthology, IEA based on MEIS1 (Hsa)
- met: marker via orthology, IEA based on Met (Rno)
- mfn1a: marker via orthology, IEA based on Mfn1 (Rno)
- mfn1b: marker via orthology, IEA based on Mfn1 (Rno)
- mfn2: marker via orthology, IEA based on Mfn2 (Rno)
- mgp: implicated via orthology, IEA based on MGP (Hsa)
- mhc1uba: implicated via orthology, IEA based on HFE (Hsa)
- mhc1uma: implicated via orthology, IEA based on HFE (Hsa)
- mhc1zba (major histocompatibility complex class I ZBA): implicated via orthology, IEA based on HFE (Hsa)
- mhc1zca: implicated via orthology, IEA based on HFE (Hsa)
- mhc1zda (major histocompatibility complex class I ZDA): implicated via orthology, IEA based on HFE (Hsa)
- mhc1zea: implicated via orthology, IEA based on HFE (Hsa)
- mhc1zfa: implicated via orthology, IEA based on HFE (Hsa)
- mhc1zja (major histocompatibility complex class I ZJA): implicated via orthology, IEA based on HFE (Hsa)
- mif: marker via orthology, IEA based on Mif (Rno)
- mir126a: marker via orthology, IEA based on MIR126 (Hsa)
- mir146a: marker via orthology, IEA based on MIR146A (Hsa)
- mlxip: implicated via orthology, IEA based on MLXIP (Hsa)
- mlycd: marker via orthology, IEA based on Mlycd (Rno)
- mmp2 (matrix metallopeptidase 2): marker via orthology, IEA based on Mmp2 (Rno)
- mmp20a: marker via orthology, IEA based on Mmp7 (Rno)
- mmp30: implicated via orthology, IEA based on MMP3 (Hsa)
- mmp9 (matrix metallopeptidase 9): marker via orthology, IEA based on Mmp9 (Rno)
- mpx: marker via orthology, IEA based on MPO (Hsa)
- mrtfaa: marker via orthology, IEA based on Mrtfa (Rno)
- mrtfab: marker via orthology, IEA based on Mrtfa (Rno)
- mthfr: implicated via orthology, IEA based on MTHFR (Hsa)
- mtor (mechanistic target of rapamycin kinase): implicated via orthology, IEA based on Mtor (Rno)
- mtpn: marker via orthology, IEA based on Mtpn (Rno)
- mtr: implicated via orthology, IEA based on MTR (Hsa)
- mtrr: implicated via orthology, IEA based on MTRR (Hsa)
- mttp: implicated via orthology, IEA based on MTTP (Hsa)
- myca: implicated via orthology, IEA based on Myc (Rno)
- mycb: implicated via orthology, IEA based on Myc (Rno)
- myh6: marker via orthology, IEA based on Myh6 (Rno)
- myh7: marker via orthology, IEA based on MYH7 (Hsa), Myh6 (Rno)
- myh7l: marker via orthology, IEA based on MYH7 (Hsa), Myh7 (Rno)
- myhb: marker via orthology, IEA based on Myh4 (Rno)
- myhc4: marker via orthology, IEA based on Myh4 (Rno)
- myhz1.1: marker via orthology, IEA based on Myh4 (Rno)
- myhz1.1l: marker via orthology, IEA based on Myh4 (Rno)
- myhz1.2: marker via orthology, IEA based on Myh4 (Rno)
- myhz1.3: marker via orthology, IEA based on Myh4 (Rno)
- myhz2: marker via orthology, IEA based on Myh4 (Rno)
- ndufs3: marker via orthology, IEA based on Ndufs3 (Rno)
- nfatc4: implicated via orthology, IEA based on NFATC4 (Hsa)
- nfe2l2a: marker via orthology, IEA based on Nfe2l2 (Rno)
- nfkbiab: marker via orthology, IEA based on Nfkbia (Rno)
- nme2a: marker via orthology, IEA based on Nme1 (Rno)
- nme2b.1: marker via orthology, IEA based on Nme1 (Rno)
- nos1: marker via orthology, IEA based on Nos1 (Rno)
- nos2a (nitric oxide synthase 2a, inducible): marker via orthology, IEA based on NOS2 (Hsa)
- nos2b: marker via orthology, IEA based on NOS2 (Hsa)
- notch1b: marker via orthology, IEA based on Notch1 (Rno)
- nppa: marker via orthology, IEA based on NPPA (Hsa)
- nppb: marker via orthology, IEA based on NPPB (Hsa)
- npr1a: marker via orthology, IEA based on Npr1 (Rno)
- npr1b: marker via orthology, IEA based on Npr1 (Rno)
- npy: marker via orthology, IEA based on NPY (Hsa)
- nr1h3: implicated via orthology, IEA based on NR1H3 (Hsa) | marker via orthology, IEA based on NR1H3 (Hsa)
- nr3c2: implicated via orthology, IEA based on Nr3c2 (Rno)
- nras: implicated via orthology, IEA based on Ras85D (Dme)
- nrf1: marker via orthology, IEA based on Nrf1 (Rno)
- oaz1a: implicated via orthology, IEA based on OAZ1 (Hsa)
- oaz1b: implicated via orthology, IEA based on OAZ1 (Hsa)
- ogg1: implicated via orthology, IEA based on OGG1 (Hsa)
- ogt.1: marker via orthology, IEA based on Ogt (Rno)
- opa1: marker via orthology, IEA based on Opa1 (Rno)
- oprd1b: implicated via orthology, IEA based on Oprd1 (Rno)
- oprk1: marker via orthology, IEA based on Oprk1 (Rno)
- parp2: marker via orthology, IEA based on Parp2 (Rno)
- pbrm1: marker via orthology, IEA based on Pbrm1 (Rno)
- pbrm1l: marker via orthology, IEA based on Pbrm1 (Rno)
- pcsk9: implicated via orthology, IEA based on PCSK9 (Hsa)
- pde3a: marker via orthology, IEA based on Pde3a (Rno)
- pde5aa: marker via orthology, IEA based on PDE5A (Hsa)
- pde5ab: marker via orthology, IEA based on PDE5A (Hsa) | implicated via orthology, IEA based on Pde5a (Rno)
- pde9aa: implicated via orthology, IEA based on Pde9a (Rno)
- pde9ac: implicated via orthology, IEA based on Pde9a (Rno)
- pdgfrb (platelet-derived growth factor receptor, beta polypeptide): marker via orthology, IEA based on Pdgfrb (Rno)
- pecam1a: marker via orthology, IEA based on PECAM1 (Hsa)
- pecam1b: marker via orthology, IEA based on PECAM1 (Hsa)
- penkb: marker via orthology, IEA based on Penk (Rno)
- pgfa: marker via orthology, IEA based on PGF (Hsa)
- pgfb: marker via orthology, IEA based on PGF (Hsa)
- phactr1: implicated via orthology, IEA based on PHACTR1 (Hsa) | marker via orthology, IEA based on PHACTR1 (Hsa)
- pik3cb: implicated via orthology, IEA based on Pi3K92E (Dme)
- pik3cd: implicated via orthology, IEA based on Pi3K92E (Dme)
- pla2g7: marker via orthology, IEA based on PLA2G7 (Hsa)
- plaua (plasminogen activator, urokinase a): implicated via orthology, IEA based on Plau (Rno)
- plaub: implicated via orthology, IEA based on Plau (Rno)
- plcd1a: marker via orthology, IEA based on Plcd1 (Rno)
- plcd1b: marker via orthology, IEA based on Plcd1 (Rno)
- plekha7a: implicated via orthology, IEA based on Plekha7 (Rno)
- plekha7b: implicated via orthology, IEA based on Plekha7 (Rno)
- pln1: implicated via orthology, IEA based on Pln (Rno)
- pltp (phospholipid transfer protein): marker via orthology, IEA based on PLTP (Hsa)
- pon1: implicated via orthology, IEA based on PON1 (Hsa) | marker via orthology, IEA based on PON1 (Hsa)
- pon2: implicated via orthology, IEA based on PON2 (Hsa)
- postna: marker via orthology, IEA based on Postn (Rno)
- pparaa: implicated via orthology, IEA based on PPARA (Hsa)
- pparab: implicated via orthology, IEA based on PPARA (Hsa)
- ppardb: implicated via orthology, IEA based on Ppard (Rno)
- pparg: implicated via orthology, IEA based on Pparg (Rno)
- ppargc1a: implicated via orthology, IEA based on Ppargc1a (Rno)
- ppp3cb: implicated via orthology, IEA based on Ppp3ca (Rno)
- ppp3r1a: implicated via orthology, IEA based on PPP3R1 (Hsa), Ppp3r1 (Rno)
- ppp3r1b: implicated via orthology, IEA based on PPP3R1 (Hsa), Ppp3r1 (Rno)
- prkcaa: implicated via orthology, IEA based on Prkca (Rno)
- prkcab: implicated via orthology, IEA based on Prkca (Rno)
- prkcba: implicated via orthology, IEA based on Prkcb (Rno)
- prkcbb (protein kinase C, beta b): implicated via orthology, IEA based on Prkcb (Rno)
- prkcda: implicated via orthology, IEA based on Prkcd (Rno)
- prkcdb: implicated via orthology, IEA based on Prkcd (Rno)
- prkceb: implicated via orthology, IEA based on Prkce (Rno)
- prkcz: implicated via orthology, IEA based on Prkcz (Rno)
- prkd1: implicated via orthology, IEA based on PRKD1 (Hsa)
- ptena: implicated via orthology, IEA based on Pten (Rno)
- ptenb: implicated via orthology, IEA based on Pten (Rno)
- ptger2a: implicated via orthology, IEA based on Ptger2 (Rno)
- ptgir (prostaglandin I2 receptor): implicated via orthology, IEA based on Ptgir (Rno)
- ptgs2a: implicated via orthology, IEA based on Ptgs2 (Rno)
- ptgs2b: implicated via orthology, IEA based on Ptgs2 (Rno)
- pth1a: implicated via orthology, IEA based on PTH (Hsa)
- pth1b (parathyroid hormone 1b): implicated via orthology, IEA based on PTH (Hsa)
- ptk2aa: marker via orthology, IEA based on Ptk2 (Rno)
- ptk2ab: marker via orthology, IEA based on Ptk2 (Rno)
- ptk2ba: marker via orthology, IEA based on Ptk2b (Rno)
- ptk2bb: marker via orthology, IEA based on Ptk2b (Rno)
- ptn: marker via orthology, IEA based on Ptn (Rno)
- pygma (phosphorylase, glycogen, muscle A): implicated via orthology, IEA based on Pygm (Rno)
- pygmb: implicated via orthology, IEA based on Pygm (Rno)
- rac1a: implicated via orthology, IEA based on Rac1 (Rno)
- rac1b: implicated via orthology, IEA based on Rac1 (Rno)
- ramp2: marker via orthology, IEA based on Ramp2 (Rno)
- rapgef3: marker via orthology, IEA based on Rapgef3 (Rno)
- rbp4: marker via orthology, IEA based on RBP4 (Hsa)
- rcan1a: implicated via orthology, IEA based on Rcan1 (Rno)
- rcan1b: implicated via orthology, IEA based on Rcan1 (Rno)
- rela: implicated via orthology, IEA based on Rela (Rno)
- ren: marker via orthology, IEA based on Ren (Rno)
- rhoaa: marker via orthology, IEA based on Rhoa (Rno)
- rhoab: marker via orthology, IEA based on Rhoa (Rno)
- rhoac: marker via orthology, IEA based on Rhoa (Rno)
- rhoca: marker via orthology, IEA based on Rhoa (Rno)
- rhocb: marker via orthology, IEA based on Rhoa (Rno)
- rock1: implicated via orthology, IEA based on Rock1 (Rno)
- rock2a: implicated via orthology, IEA based on Rock2 (Rno)
- rps6kb1a (ribosomal protein S6 kinase B1a): marker via orthology, IEA based on Rps6kb1 (Rno)
- rps6kb1b: marker via orthology, IEA based on Rps6kb1 (Rno)
- rtel1 (regulator of telomere elongation helicase 1): implicated via orthology, IEA based on RTEL1 (Hsa)
- ryr1a: implicated via orthology, IEA based on RYR1 (Hsa)
- ryr1b: implicated via orthology, IEA based on RYR1 (Hsa)
- ryr2a: implicated via orthology, IEA based on RYR2 (Hsa), Ryr2 (Mmu)
- ryr2b: implicated via orthology, IEA based on RYR2 (Hsa), Ryr2 (Mmu)
- s100a1: marker via orthology, IEA based on S100A1 (Hsa) | implicated via orthology, IEA based on S100a1 (Rno)
- s100b: marker via orthology, IEA based on S100B (Hsa)
- s100p: implicated via orthology, IEA based on KCNMB1 (Hsa)
- s1pr1: implicated via orthology, IEA based on S1pr1 (Rno)
- scn5lab: implicated via orthology, IEA based on SCN5A (Hsa)
- sele: marker via orthology, IEA based on SELP (Hsa)
- selp: marker via orthology, IEA based on SELP (Hsa)
- serpina1: implicated via orthology, IEA based on SERPINA1 (Hsa)
- serpina1l: implicated via orthology, IEA based on SERPINA1 (Hsa)
- serpine1: marker via orthology, IEA based on Serpine1 (Rno)
- serpinf1: marker via orthology, IEA based on SERPINF1 (Hsa)
- serpinf2a: marker via orthology, IEA based on SERPINF2 (Hsa)
- serpinf2b: marker via orthology, IEA based on SERPINF2 (Hsa)
- si:ch211-140m22.7: marker via orthology, IEA based on Atp5pf (Rno)
- si:ch211-217a12.1: marker via orthology, IEA based on Gpt (Rno)
- si:ch73-236c18.3 (si:ch73-236c18.3): marker via orthology, IEA based on GGT1 (Hsa)
- si:ch73-59p9.2: marker via orthology, IEA based on GGT1 (Hsa)
- si:dkey-222h21.12 (si:dkey-222h21.12): marker via orthology, IEA based on GGT1 (Hsa)
- si:dkey-22n8.3: marker via orthology, IEA based on Atp5pf (Rno)
- si:dkey-28b4.8: implicated via orthology, IEA based on SERCA (Dme)
- si:dkey-63b1.1: marker via orthology, IEA based on Bdkrb2 (Rno)
- si:zfos-411a11.2: implicated via orthology, IEA based on CYP2C19 (Hsa)
- sirt6: marker via orthology, IEA based on Sirt6 (Rno)
- slc1a5: marker via orthology, IEA based on Slc1a5 (Rno)
- slc22a21: marker via orthology, IEA based on Slc22a5 (Rno)
- slc22a4: marker via orthology, IEA based on Slc22a5 (Rno)
- slc22a5: marker via orthology, IEA based on Slc22a5 (Rno)
- slc25a4: marker via orthology, IEA based on SLC25A4 (Hsa) | implicated via orthology, IEA based on Slc25a4 (Rno)
- slc6a4a: implicated via orthology, IEA based on SLC6A4 (Hsa)
- slc6a4b: implicated via orthology, IEA based on SLC6A4 (Hsa)
- slc8a1a: implicated via orthology, IEA based on Slc8a1 (Rno)
- slc8a1b: implicated via orthology, IEA based on Slc8a1 (Rno)
- slc9a1a (solute carrier family 9 member A1a): implicated via orthology, IEA based on Slc9a1 (Rno)
- slc9a1b: implicated via orthology, IEA based on Slc9a1 (Rno)
- slc9a3.1: implicated via orthology, IEA based on Slc9a3 (Rno)
- slc9a3.2: implicated via orthology, IEA based on Slc9a3 (Rno)
- smarca4a: marker via orthology, IEA based on Smarca4 (Rno)
- smarcd3a: marker via orthology, IEA based on Smarcd3 (Rno)
- smarcd3b: marker via orthology, IEA based on Smarcd3 (Rno)
- smtla: implicated via orthology, IEA based on GH1 (Hsa)
- smtlb: implicated via orthology, IEA based on GH1 (Hsa)
- smyhc1: marker via orthology, IEA based on MYH7 (Hsa), Myh6 (Rno), Myh7 (Rno)
- smyhc2: marker via orthology, IEA based on MYH7 (Hsa), Myh6 (Rno), Myh7 (Rno)
- smyhc3: marker via orthology, IEA based on MYH7 (Hsa), Myh6 (Rno), Myh7 (Rno)
- sod2: implicated via orthology, IEA based on Sod2 (Rno)
- sod3a: implicated via orthology, IEA based on SOD3 (Hsa), Sod3 (Rno)
- sod3b: implicated via orthology, IEA based on SOD3 (Hsa)
- sox2: implicated via orthology, IEA based on Sox2 (Rno)
- sox5: implicated via orthology, IEA based on Sox102F (Dme)
- sox6: implicated via orthology, IEA based on Sox102F (Dme)
- spp1: implicated via orthology, IEA based on SPP1 (Hsa)
- srd5a1: marker via orthology, IEA based on SRD5A1 (Hsa)
- srfa (serum response factor a): implicated via orthology, IEA based on SRF (Hsa)
- srfb (serum response factor b): implicated via orthology, IEA based on SRF (Hsa)
- srsf1a (serine and arginine rich splicing factor 1a): marker via orthology, IEA based on Srsf1 (Rno)
- srsf1b (serine and arginine rich splicing factor 1b): marker via orthology, IEA based on Srsf1 (Rno)
- star: marker via orthology, IEA based on Star (Rno)
- stat3: marker via orthology, IEA based on Stat3 (Rno)
- stox1: implicated via orthology, IEA based on STOX1 (Hsa)
- tac1 (tachykinin precursor 1): implicated via orthology, IEA based on Tac1 (Rno)
- tbx21: marker via orthology, IEA based on Tbx21 (Rno)
- tbx2a: implicated via orthology, IEA based on TBX2 (Hsa)
- tbx2b: implicated via orthology, IEA based on TBX2 (Hsa)
- tgfb1a: marker via orthology, IEA based on TGFB1 (Hsa), Tgfb1 (Rno)
- tgfb1b: marker via orthology, IEA based on TGFB1 (Hsa)
- tgm2a: implicated via orthology, IEA based on Tgm2 (Rno)
- tgm2b: implicated via orthology, IEA based on Tgm2 (Rno)
- thbd: marker via orthology, IEA based on THBD (Hsa)
- thbs1a: marker via orthology, IEA based on Thbs1 (Rno)
- thraa: marker via orthology, IEA based on Thra (Rno)
- thrab: marker via orthology, IEA based on Thra (Rno)
- thrb (thyroid hormone receptor beta): marker via orthology, IEA based on Thrb (Rno)
- timp4.2: marker via orthology, IEA based on Timp4 (Rno)
- timp4.3: marker via orthology, IEA based on Timp4 (Rno)
- tnfa: marker via orthology, IEA based on TNF (Hsa), Tnf (Rno)
- tnfb: marker via orthology, IEA based on TNF (Hsa)
- tnni1a: implicated via orthology, IEA based on wupA (Dme)
- tnni1b (troponin I type 1b (skeletal, slow)): implicated via orthology, IEA based on wupA (Dme)
- tnni1c: implicated via orthology, IEA based on wupA (Dme)
- tnni1d: implicated via orthology, IEA based on wupA (Dme)
- tnni2a.1: implicated via orthology, IEA based on wupA (Dme)
- tnni2a.2 (troponin I type 2a (skeletal, fast), tandem duplicate 2): implicated via orthology, IEA based on wupA (Dme)
- tnni2a.3: implicated via orthology, IEA based on wupA (Dme)
- tnni2a.4: implicated via orthology, IEA based on wupA (Dme)
- tnni2b.1: implicated via orthology, IEA based on wupA (Dme)
- tnni2b.2: implicated via orthology, IEA based on wupA (Dme)
- tnni4b.2: implicated via orthology, IEA based on wupA (Dme)
- tnni4b.3: implicated via orthology, IEA based on wupA (Dme)
- tnnt2a: implicated via orthology, IEA based on TNNT2 (Hsa)
- tnnt2b: implicated via orthology, IEA based on TNNT2 (Hsa)
- tnnt2c: implicated via orthology, IEA based on TNNT2 (Hsa)
- tomm70: marker via orthology, IEA based on Tomm70 (Rno)
- trim44: marker via orthology, IEA based on TRIM44 (Hsa), Trim44 (Rno) | implicated via orthology, IEA based on Trim44 (Rno)
- trpm4a: marker via orthology, IEA based on Trpm4 (Rno)
- trpm4b.1 (transient receptor potential cation channel, subfamily M, member 4b, tandem duplicate 1): marker via orthology, IEA based on Trpm4 (Rno)
- trpm4b.2: marker via orthology, IEA based on Trpm4 (Rno)
- ttn.1 (titin, tandem duplicate 1): implicated via orthology, IEA based on Ttn (Rno)
- ttn.2: implicated via orthology, IEA based on Ttn (Rno)
- twist1b (twist family bHLH transcription factor 1b): marker via orthology, IEA based on Twist1 (Rno)
- txnipa: implicated via orthology, IEA based on Txnip (Rno)
- ucn1: marker via orthology, IEA based on Ucn (Rno)
- ucp2: marker via orthology, IEA based on Ucp2 (Rno)
- ucp3 (uncoupling protein 3): marker via orthology, IEA based on Ucp3 (Rno)
- ugcg: marker via orthology, IEA based on Ugcg (Rno)
- uts2a: marker via orthology, IEA based on UTS2 (Hsa)
- uts2b: marker via orthology, IEA based on UTS2 (Hsa)
- vcam1a: marker via orthology, IEA based on VCAM1 (Hsa)
- vcam1b: marker via orthology, IEA based on VCAM1 (Hsa)
- vegfaa: marker via orthology, IEA based on VEGFA (Hsa), Vegfa (Rno)
- vegfab: marker via orthology, IEA based on VEGFA (Hsa), Vegfa (Rno)
- vldlr: marker via orthology, IEA based on Vldlr (Rno)
- vwf: marker via orthology, IEA based on VWF (Hsa)
- wwtr1: implicated via orthology, IEA based on yki (Dme)
- xdh: implicated via orthology, IEA based on XDH (Hsa)
- xrcc3: implicated via orthology, IEA based on XRCC3 (Hsa)
- yap1: implicated via orthology, IEA based on yki (Dme)
- yy1a: implicated via orthology, IEA based on Yy1 (Rno)
- yy1b: implicated via orthology, IEA based on Yy1 (Rno)
- zgc:113828: implicated via orthology, IEA based on SERPINA1 (Hsa)
- zgc:153993 (zgc:153993): marker via orthology, IEA based on Bax (Rno)
- zgc:55558: implicated via orthology, IEA based on Ras85D (Dme)

Identifier: DOID:114
Synonyms: cardiac disease; cardiac diseases; heart diseases
Parent terms: is a thoracic disease; is a cardiovascular system disease
Child terms with annotated genes: hereditary systemic amyloidosis 1 (1); cardiomyopathy (859); endocardium disease (24); pericardium disease (3); chronic atrial and intestinal dysrhythmia (1); FICUS syndrome (1); GM1 gangliosidosis type 1 (1); immunoglobulin light chain amyloidosis (2); agenesis of corpus callosum, cardiac, ocular, and genital syndrome (1); lethal congenital glycogen storage disease of heart (4); heart conduction disease (159); endocarditis (1); hypertensive heart disease (2); cystic echinococcosis (8); congenital heart disease (492); heart valve disease (358); congestive heart failure (331); Cardiac Arrhythmias (144); Cardiomegaly (381); Ventricular Outflow Obstruction (278); Myocardial Ischemia (655); heart aneurysm (3); toxocariasis (1)
